Organism: Drosophila melanogaster
Source: Alliance of Genome Resources curated wild-type expression

Genes expressed here (1):
- AstA (Allatostatin A): (adult stage, in situ reporter) PMID:27689358

Further genes annotated to more specific terms (4):
- apt (apontic)
- Atg16 (Autophagy-related 16)
- Crz (Corazonin)
- CycA (Cyclin A)

Structure: adult lateral brain cell body rind
Region of the adult brain cell body rind found in the area between the central brain and the optic lobe (Ito et al., 2014). It includes the regions lateral to the anterior optic tubercle, superior lateral protocerebrum (pars lateralis), lateral horn, ventrolateral protocerebrum, wedge, saddle, inferior posterior slope and posterior lateral protocerebrum (Ito et al., 2014).
Identifier: FBbt:00100201
Synonyms: lateral cell body region; lateral cell body rind; LCBR
Parent terms: is a cell body rind region; part of adult brain cell body rind
Child terms with annotated genes: adult pars lateralis (4)
